UMPS
Homo sapiens, miEAA, NPInter mature

microRNAs (24):
hsa-miR-10b-3p, hsa-miR-1287-5p, hsa-miR-135a-5p, hsa-miR-145-3p, hsa-miR-1976, hsa-miR-200b-3p, hsa-miR-2115-3p, hsa-miR-26a-1-3p, hsa-miR-29b-1-5p, hsa-miR-29b-2-5p, hsa-miR-3065-3p, hsa-miR-3167, hsa-miR-3198, hsa-miR-320e, hsa-miR-367-3p, hsa-miR-4254, hsa-miR-4279, hsa-miR-4309, hsa-miR-505-3p, hsa-miR-548s, hsa-miR-596, hsa-miR-7-1-3p, hsa-miR-7-2-3p, hsa-miR-876-3p
